detection of chemical stimulus
Arabidopsis thaliana, Gene Ontology annotations

The series of events in which a chemical stimulus is received by a cell and converted into a molecular signal.

Identifier: GO:0009593
Synonyms: chemoperception; detection of chemical substance
Parent terms: is a detection of stimulus; part of response to chemical
Child terms with annotated genes: detection of oxygen (6); detection of calcium ion (14); detection of nutrient (1); detection of hormone stimulus (6); detection of phosphate ion (1); detection of molecule of bacterial origin (2); detection of molecule of fungal origin (4); detection of redox state (3)
Aspect: biological process
Evidence codes: IMP mutant phenotype

Genes annotated directly (1):
- AT5G49760 (Leucine-rich repeat protein kinase family protein): involved in, IMP PMID:32076270

Further genes annotated to more specific terms (36):
ACHT1, ACO2, AT1G18490, AT2G42670, AT3G58670, AT5G15120, AT5G39890, BIN2, BRI1, CAM1, CAM7, CAM8, CAM9, CBL1, CBL10, CBL2, CBL3, CBL5, CBL6, CBL7, CBL8, CBL9, CERK1, CSK, ETR1,
KIN10, KNAT3, KNAT5, LEJ1, RAP2.12, RIPK, RLP23, RLP30, SD1-29, SIZ1, SOS3
